Pre-Eclampsia
Homo sapiens, miEAA, MNDR precursor

microRNAs (12):
hsa-mir-1184-1, hsa-mir-124-2, hsa-mir-124-3, hsa-mir-151a, hsa-mir-1972-1, hsa-mir-203a, hsa-mir-371a, hsa-mir-451a, hsa-mir-486-1, hsa-mir-509-1, hsa-mir-663a, hsa-mir-664a
